Transcription factor: ZNF687 (zinc finger protein 687)
Species: Homo sapiens
Database: ChEA3, Enrichr query co-occurrence library
Content: the 300 genes that most often appear with the factor in gene lists submitted for enrichment analysis

Co-occurring genes (299):
SRCAP NCOA3 ARID1A PKN1 HHAT PXDN LRIG1 TRAF3 EPRS1 POLR1G SRRM2 POGZ NUMA1 BAZ2A BHLHE40 RPRD2 MRTFA NCOR2 TRIM28 LMNA BRD2 ZMYND8 CHD4 SIN3A CTDSP2
IRF2BP2 EGR1 HOOK2 PRRC2A JUN PLEC GATAD2B THRAP3 MKI67 DDR2 KMT2B HNRNPU AHNAK RBM15 POLR2A AURKB SPEN LCOR AHCTF1 BCL9 WNK1 ATXN2L CHD6 SMARCA4 TMPO
PRKCSH CRTC2 FASN ADNP ITM2C MARCKSL1 KHSRP TP53BP1 POLR1B BCL9L FOXK1 MIDEAS MLF2 DIDO1 CIC VIM MCL1 PRR12 SMARCC2 GATAD2A LARP1 ACIN1 HNRNPUL1 PI4KB MELTF
DDX21 ZMYM2 ARHGEF2 CHD3 HMGA1 INSL6 MEF2D MYC MTA2 SPTBN1 CUX1 PML HCFC1 GNPDA1 ARHGDIA KMT2A ZBTB7B EHMT1 ZNF592 MAP7D1 BCLAF1 RREB1 HDAC1 EP300 KDM5B
UBAP2L MTA1 PRRC2C FOSL2 ANKRD11 ADAR FLNA DOT1L PHF12 ZC3H11A SETDB1 WIZ ZYX MDC1 IRF2BPL HSPB1 TRRAP SQSTM1 CREBBP PRRC2B LMNB1 DHX9 RCC2 TRIM24 IRS2
MYO9B TLE3 NOLC1 TPR GAPDH BPTF DHX8 MSH6 EPB41 JUNB GSE1 DDIT4 FOS AHDC1 CCAR2 ENSA SRRM1 BRD4 ZC3H18 DNPEP FLNB PRCC CHD7 UBR4 MARCKS
MYBBP1A PTPRF DDOST PKM PGAP3 MRPS7 CTNND1 TOR1AIP1 SLC7A5 RANBP2 MYO18A SPTAN1 SFPQ ZBTB7A RNASE12 RFX5 MBD1 NUP153 ARID1B ITPR3 STAT3 SF3B1 NUCKS1 CNOT12 KDM3A
MIDN NIPBL SEC16A MATR3 ZNF609 HDGF RSF1 SP1 RPS6KA1 KDM2A JUND LBR NUP210 DNMT3A EIF4G1 PUM1 STK40 HNRNPL DYNC1H1 GTPBP1 RBM14 PDPK1 CBX3 KDM1A ATP2B4
ZC3H4 MRPS12 TCOF1 ZMYM4 GTF2I ETF1 SMARCC1 EEF2 CDK13 STIP1 RBBP4 ZNF646 PTBP1 ULK1 KDM6B F11R HOOK1 SERBP1 CHD8 INTS1 KIF26B PRDM2 TNRC18 CTTN SCAF1
SETD1A MYH9 TNS1 RERE CLSTN1 HUWE1 RTN4 HNRNPA1 NHSL3 CDKN1A CENPF RBBP5 PIGU PDS5B EFNA2 NIBAN2 STIM1 HSPA8 CBX4 ENO1 MEPCE EZH2 MCM7 CHD2 SCRIB
HSP90AB1 TRAF4 SOX13 ATN1 ACTN4 BCL6 NEURL1 ZNF217 POU2F1 RALY SNRNP200 CGN BAZ1A AGO2 TP53 CHAMP1 DENND4B ITPKB SRRT RAVER1 BAG6 NAV1 NASP SLC9A1 KLF6
DDX17 ZNF644 PARP1 SRSF6 ASH1L TCF12 CDK12 ZFP36L1 H1-2 PBRM1 SON TCF7L2 MARK2 MCM3 ILF2 GTF3C1 BCR TCF7L1 PRPF8 WDR26 NUP214 INTS3 ANP32E EP400
